# increased aggression towards inanimate objects

Organism: Mus musculus
Source: Mouse Genome Informatics, Mammalian Phenotype annotations of single-gene genotypes

a domineering, assault posture and/or hostile physical action toward inanimate objects

Genes whose perturbation gives this phenotype (1):
- Lgals3 (lectin, galactose binding, soluble 3): Lgals3<tm1Poi>/Lgals3<tm1Poi> PMID:23118208

Identifier: MP:0001358
Synonyms: aggression to inanimate objects
Parent terms: is a increased aggression
